Organism: Drosophila melanogaster
Source: FlyBase phenotype annotations (phenotypic class, or the anatomical structure affected)

Genes whose perturbation gives this phenotype (207):
- 14-3-3zeta (14-3-3zeta): 14-3-3ζ<P1188> (germline clone) PMID:9374412; 14-3-3ζ<hs.PL> PMID:9374412
- 3R-196-22: 3R-196-22<3R-196-22> (germline clone, maternal effect)
- 5-HT2A: 5-HT2A<C1644> PMID:17366631
- abd-A: abd-A<JX1> PMID:7713435; abd-A<JX2> PMID:7713435
- Abd-B: Abd-B<S9> PMID:3449364
- Abd-B::Dfd: Abd-B::Dfd<HD.hs> (ectopic, heat sensitive) PMID:8625844
- AMPKalpha: AMPKα<D1> (maternal effect) PMID:17486097
- Antp: Antp<hs.PHTA> PMID:8098307; Antp<hs.PHTA> (embryonic stage) PMID:1979525; Antp<3,4.A.hs> PMID:9171376; 4 more
- Antp::Ubx: Antp::Ubx<1.3.23.25.hs> PMID:8098307; Antp::Ubx<1.3.23.25.57.hs> PMID:8098307; Antp::Ubx<UAU.hs> PMID:8098307; 11 more
- aos: aos<Δ7> PMID:9272961
- Apc2: Apc2<b5> (maternal effect, heat sensitive) PMID:16720878; Apc2<ΔS> PMID:11862214; Apc2<33>; 8 more
- aPKC: aPKC<k06403> PMID:21483653
- arm: arm<2> PMID:15652486; arm<4> PMID:9783586; arm<2> PMID:21483653; 9 more
- arr: arr<2> (maternal effect) PMID:20388731
- Asx: Asx<8> PMID:1349871; Asx<9> PMID:1349871
- Axn: Axn<S044230> (maternal effect) PMID:18561909; Axn<S044230> PMID:10073940; Axn<S044230> PMID:12636921; 2 more
- bcd: bcd<+t8> PMID:9118810; bcd<A52-56.Tag:HA> PMID:11923203
- bch: bch<1> PMID:3082519; bch<1>
- Blimp-1: Blimp-1<KG09531> (embryonic stage) PMID:26836303
- botv: botv<103> (germline clone, maternal effect) PMID:14998928
- brh: brh<unspecified>
- brk: brk<Δ3RGM> PMID:24086079; brk<KO> PMID:24086079; brk<Δ3RCM> PMID:24086079; 13 more
- btz: btz<2> PMID:11481346
- cact (cactus): cact<unspecified>
- Cbl (Cbl proto-oncogene): Cbl<F165> (maternal effect, somatic clone) PMID:11051547
- Cf2: Cf2<s.hs> (non-rescuable maternal effect) PMID:11389437
- ci: ci<94> (increased number) PMID:11076770; ci<94> (increased number) PMID:16413529; ci<Ce-2> PMID:11076770; 4 more
- cic (capicua): cic<1> PMID:10652276
- cora: cora<5> PMID:9843584
- cos: cos<1> (embryonic stage) PMID:3596008; cos<5> (embryonic stage, germline clone) PMID:3596008; cos<2> (embryonic stage, germline clone) PMID:3596008; 1 more
- Cow: Cow<5Δ> PMID:25360738
- CrebA: CrebA<wR84> (larval stage) PMID:9006079; CrebA<rR7> (larval stage) PMID:9006079; CrebA<wR23> (larval stage) PMID:9006079; 5 more
- cri: cri<1> PMID:11973305
- csw (corkscrew): csw<lf> (germline clone, maternal effect) PMID:11014820
- CtBP: CtBP<03463> (maternal effect) PMID:9524128
- cype: cype<1R9.1> PMID:11514451; cype<1R5.7> PMID:11514451; cype<1R15.1> PMID:11514451; 4 more
- D (Dichaete): D<3> PMID:8951082
- Delta: Delta<BE31> PMID:3129333; Delta<BE34> PMID:3129333; Delta<BE35> PMID:3129333; 4 more
- dia: dia<5> (germline clone) PMID:10751177
- disp: disp<S037707> PMID:10619433
- dlp: dlp<MH20> PMID:15647318
- dpp: dpp<H61> PMID:9502733; dpp<s27> PMID:7774017; dpp<H46> PMID:12435587; 8 more
- ds: ds<UAO71> PMID:20826534
- dsh: dsh<3> PMID:9716412; dsh<75> PMID:8575304; dsh<3> PMID:8575304
- ea (easter): ea<7> PMID:2492450; ea<D6> (maternal effect) PMID:12421704; ea<D10> (maternal effect) PMID:12421704; 1 more
- ebi: ebi<E4> PMID:10215623
- ed: ed<lF20> (germline clone) PMID:14623820
- Egfr: Egfr<f24> (embryonic stage) PMID:1425358; Egfr<top-101> (embryonic stage) PMID:1425358; Egfr<f4> (embryonic stage) PMID:1425358; 13 more
- egh (egghead): egh<25> PMID:9012507
- emc: emc<20> PMID:8843398; emc<ip15> PMID:7956831
- en: en<4> PMID:3151689; en<CX1> PMID:8849895; en<2> PMID:6821526; 9 more
- en::ftz: en::ftz<EFEΔ6.hs> PMID:9566899; en::ftz<EFEΔ5.hs> PMID:9566899; en::ftz<EFEΔ46.hs> PMID:9566899; 3 more
- en::ftz::Mmus\En1: en::ftz::Mmus\En1<EFE.Meh1.hs> PMID:9566899
- eve: eve<1.27> PMID:2573527; eve<1> PMID:3082519; eve<3> PMID:2743979; 1 more
- eya: eya<E(P)10> PMID:9527880; eya<D1> PMID:9527880
- f: f<36a> PMID:9295137; f<1> PMID:9295137; f<5> PMID:9295137; 3 more
- flz: flz<unspecified>
- frc: frc<02619> PMID:8978055
- ftz: ftz<Rpl> PMID:6430569; ftz<11> PMID:6430569; ftz<VP16.hs> PMID:10851140; 2 more
- ftz-f1: ftz-f1<209> PMID:9020363; ftz-f1<282> PMID:9020363
- fu: fu<41> PMID:10457013; fu<10C> (maternal effect) PMID:3928800
- Galphao: Gαo<GTP.hs> PMID:15652486; Gαo<hs.PK> PMID:15652486
- gammaCOP: γCOP<5> PMID:18802472; γCOP<6> PMID:18802472; γCOP<10> PMID:18802472; 1 more
- gd: gd<3> PMID:11606540; gd<Lu119> PMID:11606540; gd<10> PMID:11606540; 18 more
- Ge-1: Ge-1<Δ5> (germline clone) PMID:21655181
- gl(2R)18-14: gl(2R)18-14<2R-18-14> (germline clone, maternal effect)
- gl(2R)243-17: gl(2R)243-17<2R-243-17> (germline clone, maternal effect)
- gl(2R)279-37: gl(2R)279-37<2R-279-37> (germline clone, maternal effect)
- grh: grh<IM>; grh<B37> PMID:1909284
- gro: gro<E48> PMID:9783586; gro<MB5> PMID:18034187
- gsb: gsb<J46> (ectopic) PMID:23886579; gsb<s252> (ectopic) PMID:23886579; gsb<01155> PMID:8978055
- gt: gt<X11> PMID:18493063; gt<Q292> PMID:18493063
- Gug: Gug<unspecified> (germline clone) PMID:11792320
- Hakai: Hakai<1> (germline clone) PMID:19682089
- HDAC1: HDAC1<04556> (germline clone) PMID:10485845
- hh: hh<3> PMID:3082519; hh<AE> PMID:1394430; hh<AC> PMID:11076770; 9 more
- hkb (huckebein): hkb<62> PMID:8812058; hkb<1> PMID:8812058
- Hmgcr: Hmgcr<11.57>; Hmgcr<26.31>
- hop: hop<2> (germline clone, rescuable maternal effect) PMID:12586062
- hry: hry<26> PMID:3082519; hry<25> PMID:17246301; hry<30> PMID:9524128; 2 more
- Hsc70-4: Hsc70-4<54.1> PMID:11274417
- hth: hth<Meis1-P2> PMID:16778079; hth<Meis1-P2> PMID:12506004
- ihog (interference hedgehog): ihog<KG> (embryonic stage, maternal effect) PMID:16630821; ihog<EY> (embryonic stage, maternal effect) PMID:16630821
- inv: inv<hs.PG> PMID:8849895
- jv: jv<1> PMID:9295137
- kis: kis<1> (germline clone) PMID:10021337
- kkv (krotzkopf verkehrt): kkv<JH9> PMID:12019232; kkv<LX5> PMID:12019232; kkv<DZ8> PMID:12019232; 3 more
- knk: knk<unspecified>; knk<2> PMID:12019232; knk<4> PMID:12019232; 1 more
- l(2)dtl: l(2)dtl<At> PMID:8666267; l(2)dtl<Al3> PMID:8666267; l(2)dtl<Ag4> PMID:8666267
- l(2)gd1: l(2)gd1<1> (ventral) PMID:2016052; l(2)gd1<d3> (ventral) PMID:2016052
- l(2)gl: l(2)gl<ts3> PMID:11493541
- lilli: lilli<XS575> (germline clone) PMID:11171404; lilli<2L-193-35> (germline clone, maternal effect); lilli<2L-75-1> (germline clone, maternal effect)
- lin: lin<G1> PMID:9477325
- lncRNA:marge: lncRNA:marge<1> (embryonic stage) PMID:36150386; lncRNA:marge<2> (embryonic stage) PMID:36150386
- Mad: Mad<12> PMID:9502733; Mad<10> PMID:9502733
- mam: mam<5> PMID:3130290
- Mcr: Mcr<1> PMID:24496625; Mcr<EY07421> PMID:24496625
- Med: Med<25> PMID:9502733; Med<14> PMID:9502722; Med<13> PMID:9502722; 1 more
- Megf8: Megf8<Δ1> PMID:29884872; Megf8<Δ8> PMID:29884872
- mid: mid<1> PMID:15458640; mid<GA174> PMID:15458640
- mmy: mmy<KG08617> PMID:16368930; mmy<unspecified>; mmy<IK63> PMID:16368930
- mwh: mwh<1> PMID:9295137
- Myd88: Myd88<c03881> PMID:12524523
- NAT1: NAT1<GS2099> (embryonic stage) PMID:17716306
- nej: nej<3> (anterior) PMID:9774110
- nkd: nkd<3> PMID:17942091; nkd<3> PMID:10693810; nkd<unspecified>; 8 more
- nmo: nmo<adk1> (germline clone, maternal effect) PMID:12385750
- Nmt: Nmt<j1C7> PMID:11139338
- Notum: Notum<3> (rescuable maternal effect) PMID:15834138; Notum<I6> PMID:15834138; Notum<unspecified> PMID:12015973
- oc: oc<otd-YH13> PMID:1425355
- odd: odd<5> PMID:3082519; odd<hs.PS> PMID:9806933
- opa: opa<IIC71> PMID:3082519; opa<8> PMID:8070401; opa<5> PMID:8070401
- osa: osa<308> (germline clone) PMID:9271118
- Osi6: Osi6<DSRed-KO> (embryonic stage) PMID:31006566
- Osi7: Osi7<DSRed-KO> (embryonic stage) PMID:31006566
- otk: otk<3> PMID:21772251
- ovo: ovo<svb-2> PMID:10421370; ovo<svb-1> PMID:10421370; ovo<svb-1> PMID:3996753; 4 more
- pan: pan<3> PMID:9783586; pan<3> PMID:20388731; pan<2> PMID:10903184
- par-1: par-1<6323rev> PMID:10830165; par-1<k06323> PMID:10830165
- Pc: Pc<3> (embryonic stage) PMID:28665982
- pnt: pnt<Δ88> PMID:15084467; pnt<unspecified>
- pnut: pnut<rN498> (germline clone) PMID:10982405
- por (porcupine): por<PB16> (germline clone) PMID:10866835; por<PB16> PMID:8985181; por<PB16> PMID:8575304
- prd: prd<8> (larval stage) PMID:7432496; prd<hs.PM> PMID:1679407; prd<9> PMID:3082519
- Psc: Psc<h27> PMID:10412979; Psc<e24> PMID:10412979
- ptc: ptc<9> PMID:11076770; ptc<9> PMID:10572045; ptc<9> (embryonic stage) PMID:16630821; 2 more
- Ptip (PAX transcription activation domain interacting protein): Ptip<c04574> (germline clone, maternal effect) PMID:19429789
- puc: puc<A251.1F3> PMID:10903184; puc<A251.1F3> (maternal effect) PMID:16079158
- pyd: pyd<J14> PMID:8843398
- pygo: pygo<10> PMID:12015286; pygo<F66> (maternal effect) PMID:12163411; pygo<F107> (rescuable maternal effect) PMID:12163411; 1 more
- qs: qs<ftd-IV8>; qs<EH497> PMID:8608920
- Raf: Raf<926> (absent, embryonic stage) PMID:35538124
- raw: raw<1> (absent, embryonic stage) PMID:22114909
- rho: rho<7M43>; rho<7M43> PMID:8887317; rho<6> (ventral) PMID:9106165; 4 more
- Rho1: Rho1<rev220> (maternal effect) PMID:10556060
- rib: rib<2> PMID:11532922; rib<unspecified>
- rl: rl<Sem> (maternal effect) PMID:12183376
- rtv (retroactive): rtv<11> PMID:12019232
- run: run<23> PMID:11526071; run<28> PMID:3996753; run<24> PMID:3082519; 1 more
- S: S<1> (ventral) PMID:9106165; S<IIN> (ventral) PMID:9106165; S<F126> PMID:7924981; 2 more
- Sb: Sb<1> PMID:9295137; Sb<sbd-2> PMID:9295137
- sbb: sbb<14> (maternal effect) PMID:17503969; sbb<1> (maternal effect) PMID:17503969
- Sce: Sce<1> PMID:1806331; Sce<1> (germline clone)
- scw: scw<unspecified>
- Sec24CD: Sec24CD<G200>
- Sec61alpha: Sec61α<Ebr165> PMID:14668390; Sec61α<1> PMID:20112345
- Sec61beta: Sec61β<14448> PMID:10564656
- sel: sel<f04257> (maternal effect) PMID:20970335
- sev: sev<S11.Tag:MYC> PMID:9883586
- sfl: sfl<03844> PMID:8978055
- sgg: sgg<10> (germline clone, maternal effect) PMID:2570722; sgg<M11> (germline clone) PMID:19124571; sgg<M11> PMID:21483653; 6 more
- sgl: sgl<08310> (germline clone) PMID:9272947; sgl<08310> PMID:8978055; sgl<08310> PMID:9342049
- sha: sha<unspecified>
- Shc: Shc<111-40> (germline clone, maternal effect) PMID:10882065; Shc<BG> (germline clone, maternal effect) PMID:10882065
- shf: shf<919> PMID:28305413
- shn: shn<1> PMID:7774017; shn<2> PMID:7774017; shn<04738> PMID:7774017
- sic: sic<1> (maternal effect, cold sensitive); sic<unspecified> (maternal effect)
- sim (single-minded): sim<1>; sim<unspecified>
- sll: sll<7E18> PMID:12853478
- slp1: slp1<3> PMID:1317319; slp1<Δ46G> PMID:1317319; slp1<Δ41E> PMID:1317319; 3 more
- slp2: slp2<Δ34B> PMID:1317319
- smo (smoothened): smo<2A> PMID:15172682; smo<3> PMID:9598354; smo<3> PMID:10457019
- sn: sn<3> PMID:9295137; sn<1> PMID:9295137; sn<4> PMID:9295137; 3 more
- sna: sna<5> PMID:17246230; sna<a.cBa> PMID:3683556; sna<1> PMID:17246230; 6 more
- sog: sog<Y506> PMID:10393112; sog<hs.PY> PMID:10903186; sog<U2> (maternal effect, somatic clone) PMID:10903186
- sotv: sotv<44> (germline clone, maternal effect) PMID:14998928
- SoxN: SoxN<GA1192> PMID:12183372; SoxN<GA1192> PMID:17267442; SoxN<NC14> PMID:17267442
- spi: spi<1> PMID:25336739; spi<1> PMID:15084467; spi<unspecified>; 3 more
- Spt5: Spt5<W049> (maternal effect) PMID:15380072
- sqh: sqh<A21.Tag:FLAG> (germline clone) PMID:9927594
- Src64B: Src64B<Δ540.hs.2sev> (heat sensitive) PMID:11014822
- ssh: ssh<01207> (maternal effect) PMID:8978055; ssh<01207> PMID:9549054
- Stat92E: Stat92E<06346> (germline clone, rescuable maternal effect) PMID:12586062
- stc (shuttle craft): stc<3> (maternal effect) PMID:9683743
- stf: stf<EH572>
- stg: stg<01235> PMID:8978055; stg<unspecified>
- stmA: stmA<7> (embryonic stage) PMID:8150294; stmA<12> (embryonic stage) PMID:8150294
- Su(dpp)YE10: Su(dpp)YE10<YE10> PMID:15972466
- Su(dpp)YE2: Su(dpp)YE2<YE2> PMID:15972466
- Su(dpp)YE5: Su(dpp)YE5<YE5> PMID:15972466
- swa: swa<1>
- Syx1A: Syx1A<Δ229> PMID:11717347
- Taldo: tal<unspecified> PMID:17439302
- tamo: tamo<SM183> PMID:12653959
- tara: tara<03881> (embryonic stage) PMID:28665982
- thr: thr<unspecified>
- tkv: tkv<Sz-1> PMID:8001784; tkv<3> PMID:9827801; tkv<7> PMID:9827801
- tld: tld<unspecified> (maternal effect, somatic clone) PMID:16781701; tld<unspecified>
- tor: tor<12D> PMID:11014822; tor<12D> (maternal effect, cold sensitive) PMID:12750336; tor<12D> (maternal effect) PMID:12183376; 1 more
- Trl (Trithorax-like): Trl<R85> PMID:15063171
- trx: trx<B11> PMID:15378024
- tsh (teashirt): tsh<unspecified> PMID:10556062; tsh<8> PMID:11076770; tsh<8> PMID:12130542; 2 more
- ttv: ttv<00681b> PMID:8978055
- Ubx: Ubx<Ia.hs> (heat sensitive) PMID:7911774; Ubx<6.28>; Ubx<IVa.hs> PMID:7911774; 4 more
- vib: vib<j5A6> (embryonic stage, maternal effect) PMID:8978055
- vri (vrille): vri<k05901> (larval stage, maternal effect) PMID:9258679; vri<k03801> (larval stage, maternal effect) PMID:9258679; vri<k09713> (larval stage, maternal effect) PMID:9258679; 9 more
- vvl: vvl<dfr-E82> PMID:7588073; vvl<GA3> PMID:7588073; vvl<Zm> PMID:7588073
- wg: wg<l-17> (ectopic) PMID:12636921; wg<hs.Tag:HA> PMID:9367428; wg<UAS.cLa> PMID:15834138; 35 more
- wls: wls<2> (maternal effect, increased number) PMID:16678095
- wol: wol<unspecified> (germline clone, maternal effect) PMID:15166158; wol<2> (germline clone, maternal effect); wol<1> (germline clone, maternal effect)
- wor: wor<3> PMID:2123463; wor<AS79> PMID:2123463; wor<AB108> PMID:2123463; 4 more
- X-100-6: X-100-6<X-100-6> (ectopic, germline clone, maternal effect)
- X-63-3: X-63-3<X-63-3> (germline clone, maternal effect)
- X-97-26: X-97-26<X-97-26> (germline clone, maternal effect)
- y: y<unspecified> PMID:8901139; y<RU>
- yrt: yrt<75> (embryonic stage) PMID:30082297
- zen (zerknullt): zen<7> PMID:6421639

Further genes annotated to more specific terms (35):
- ApepP (Aminopeptidase P)
- bek
- Cdk4 (Cyclin-dependent kinase 4)
- cnc (cap-n-collar)
- CycE (Cyclin E)
- DCP2 (Decapping protein 2)
- dome (domeless)
- Dsp1 (Dorsal switch protein 1)
- exd (extradenticle)
- exu (exuperantia)
- fng (fringe)
- frtz (fritz)
- fs(2)mel2 (female sterile (2) maternal effect lethal 2)
- fs(2)mel4 (female sterile (2) maternal effect lethal 4)
- gsb-n (gooseberry-neuro)
- gus (gustavus)
- hb (hunchback)
- Ino80 (INO80 complex subunit)
- kni (knirps)
- Kr (Kruppel)
- l(3)88EFh
- nanos (nanos)
- Ostgamma (Oligosaccharide transferase gamma subunit)
- pav (pavarotti)
- pbl (pebble)
- pck (pickel)
- Scr (Sex combs reduced)
- Ser (Serrate)
- stout (strung out)
- trk (trunk)
- tsl (torso-like)
- tum (tumbleweed)
- vah
- vcg
- zip (zipper)

Phenotype: ventral denticle belt
Multiple rows of denticles located on the ventral surface of the larva. The orientation of the denticles within the belt changes from segment to segment.
Identifier: FBbt:00005201
Parent terms: is a trichome field; part of denticle field
Child terms with annotated genes: prothoracic ventral denticle belt (21); mesothoracic ventral denticle belt (21); metathoracic ventral denticle belt (23); abdominal ventral denticle belt (67); denticle row (14)
